# Cds2

Organism: Mus musculus
Source: miEAA, miRTarBase mature

microRNAs (26):
- mmu-miR-1195
- mmu-miR-1199-5p
- mmu-miR-136-5p
- mmu-miR-149-5p
- mmu-miR-150-5p
- mmu-miR-181a-5p
- mmu-miR-1896
- mmu-miR-1b-5p
- mmu-miR-24-3p
- mmu-miR-26a-5p
- mmu-miR-298-5p
- mmu-miR-301b-3p
- mmu-miR-3089-5p
- mmu-miR-3100-5p
- mmu-miR-340-5p
- mmu-miR-450b-3p
- mmu-miR-466d-5p
- mmu-miR-466i-5p
- mmu-miR-466k
- mmu-miR-466l-5p
- mmu-miR-5127
- mmu-miR-541-5p
- mmu-miR-709
- mmu-miR-7b-5p
- mmu-miR-871-5p
- mmu-miR-9-5p
